RNA exonuclease activity
Bos taurus, Gene Ontology annotations

Catalysis of the sequential cleavage of mononucleotides from a free 5' or 3' terminus of an RNA molecule.

Identifier: GO:0004532
Synonyms: exoribonuclease activity
Parent terms: is a exonuclease activity; is a RNA nuclease activity
Child terms with annotated genes: RNA exonuclease activity, producing 5'-phosphomonoesters (36)
Aspect: molecular function
Evidence codes: IEA electronic annotation; ISS sequence or structural similarity

Genes annotated directly (3):
- CNOT7 (CCR4-NOT transcription complex subunit 7): enables, ISS; IEA
- EXOSC10 (exosome component 10): enables, IEA
- ZC3H12A (zinc finger CCCH-type containing 12A): enables, ISS; IEA

Further genes annotated to more specific terms (34):
CNOT1, CNOT2, CNOT6, CNOT6L, CNOT8, CPSF3, DCP2, DIS3, DIS3L, DIS3L2, ERI1, ERI2, ERI3, EXD2, ISG20, ISG20L2, LOC785868, MYG1, NOCT, PAN2, PAN3, PARN, PDE12, PLD3, PLD4,
PNLDC1, PNPT1, POLRMT, REXO2, SUPV3L1, TOE1, USB1, XRN1, XRN2
